Relations of Homo sapiens CBY1 in curated interaction databases, through Pathway Commons

CBY1 interacts with ABITRAM (IntAct/BioGRID) [PMID 28514442]; ABLIM1 (IntAct/BioGRID) [PMID 27173435]; ACTA2 (BioGRID) [PMID 33961781]; AFDN (IntAct/BioGRID) [PMID 27173435]; AGAP1 (IntAct/BioGRID) [PMID 27173435]; AGTPBP1 (IntAct/BioGRID/HPRD) [PMID 16713569]; AKT1S1 (IntAct/BioGRID) [PMID 27173435]; ANKRD34A (IntAct/BioGRID) [PMID 27173435]; ARAF (IntAct/BioGRID) [PMID 27173435]; ARHGAP19 (IntAct/BioGRID) [PMID 27173435]; BAD (IntAct/BioGRID) [PMID 27173435]; BAIAP2 (IntAct/BioGRID) [PMID 27173435]; BLTP3A (IntAct/BioGRID) [PMID 27173435]; CAMK2A (IntAct/BioGRID) [PMID 32707033]; CAMSAP2 (IntAct/BioGRID) [PMID 27173435]; CD6 (BioGRID) [PMID 33961781]; CDC25B (IntAct/BioGRID) [PMID 27173435]; CDC25C (IntAct/BioGRID) [PMID 27173435]; CDK16 (IntAct/BioGRID) [PMID 27173435]; CDK18 (IntAct/BioGRID) [PMID 27173435]; CDK6 (IntAct/BioGRID) [PMID 22094256]; CEP170 (IntAct/BioGRID) [PMID 27173435]; CFAP410 (IntAct/BioGRID) [PMID 27173435]; CFAP53 (IntAct/BioGRID) [PMID 25416956, 32814053]; CGN (IntAct/BioGRID) [PMID 27173435].
CBY1 interacts with CHCHD1 (IntAct/BioGRID) [PMID 27173435]; CHEK1 (IntAct/BioGRID) [PMID 27173435]; CIBAR1 (IntAct/BioGRID) [PMID 25416956, 32296183, 33961781]; CLASP1 (IntAct/BioGRID) [PMID 27173435]; CLU (BioGRID) [PMID 20096688]; CRTC1 (IntAct/BioGRID) [PMID 27173435]; CRTC2 (IntAct/BioGRID) [PMID 27173435]; CRTC3 (IntAct/BioGRID) [PMID 27173435]; CSNK1A1 (IntAct/BioGRID) [PMID 27173435]; CTNNB1 (IntAct/DIP/BioGRID/HPRD) [PMID 12712206, 18334222, 20096688]; CWC25 (IntAct/BioGRID) [PMID 27173435]; DAB2IP (IntAct/BioGRID) [PMID 27173435]; DACT3 (IntAct/BioGRID) [PMID 27173435]; DCAF7 (IntAct/BioGRID) [PMID 27173435]; DCLK1 (IntAct/BioGRID) [PMID 27173435]; DCP1A (IntAct/BioGRID) [PMID 27173435]; DCP1B (IntAct/BioGRID) [PMID 27173435]; DDIAS (BioGRID) [PMID 28079882]; DDX41 (IntAct/BioGRID) [PMID 27173435]; DENND1A (IntAct/BioGRID) [PMID 27173435]; DENND4A (IntAct/BioGRID) [PMID 27173435]; DENND4C (IntAct/BioGRID) [PMID 27173435]; DEPDC1B (IntAct/BioGRID) [PMID 27173435]; DOCK7 (IntAct/BioGRID) [PMID 27173435]; DZIP1 (BioGRID) [PMID 33961781].
CBY1 interacts with DZIP1L (IntAct/BioGRID) [PMID 32296183, 33961781]; EDC3 (IntAct/BioGRID) [PMID 27173435]; EGFR (BioGRID) [PMID 28065597]; EIF4E2 (IntAct/BioGRID) [PMID 27173435]; ENKD1 (IntAct/BioGRID) [PMID 32296183]; FAM110A (IntAct/BioGRID) [PMID 27173435]; FAM110B (IntAct/BioGRID) [PMID 27173435]; FAM161B (IntAct/BioGRID) [PMID 32296183]; FAM53B (IntAct/BioGRID) [PMID 27173435]; FAM53C (IntAct/BioGRID) [PMID 27173435]; FBXW5 (BioGRID) [PMID 33961781]; FGD6 (IntAct/BioGRID) [PMID 27173435]; FKBP9 (IntAct/BioGRID) [PMID 28514442, 33961781]; FOXO3 (IntAct/BioGRID) [PMID 27173435]; GAB2 (IntAct/BioGRID) [PMID 27173435]; GAN (IntAct/BioGRID) [PMID 27173435]; GDAP2 (IntAct/BioGRID) [PMID 27173435]; GIGYF1 (IntAct/BioGRID) [PMID 27173435]; GIGYF2 (IntAct/BioGRID) [PMID 27173435]; GORASP2 (IntAct/BioGRID) [PMID 32296183]; HDAC4 (IntAct/BioGRID) [PMID 27173435]; HDAC5 (IntAct/BioGRID) [PMID 27173435]; HDAC7 (IntAct/BioGRID) [PMID 27173435]; INPP5E (IntAct/BioGRID) [PMID 27173435]; KCTD3 (IntAct/BioGRID) [PMID 27173435].
CBY1 interacts with KIAA0930 (IntAct/BioGRID) [PMID 27173435]; KIF13B (IntAct/BioGRID) [PMID 27173435]; KIF1B (IntAct/BioGRID) [PMID 27173435]; KIF1C (IntAct/BioGRID) [PMID 27173435]; KIF5C (IntAct/BioGRID) [PMID 27173435]; KLC1 (IntAct/BioGRID) [PMID 27173435]; KLC3 (IntAct/BioGRID) [PMID 27173435]; KLC4 (IntAct/BioGRID) [PMID 27173435]; KSR1 (IntAct/BioGRID) [PMID 27173435]; LARP1 (IntAct/BioGRID) [PMID 27173435]; LIMA1 (IntAct/BioGRID) [PMID 27173435]; LMO7 (IntAct/BioGRID) [PMID 27173435]; LNX1 (IntAct/BioGRID) [PMID 32296183]; LPIN3 (IntAct/BioGRID) [PMID 27173435]; LRCH2 (IntAct/BioGRID) [PMID 27173435]; LRFN1 (IntAct/BioGRID) [PMID 27173435]; MAGI1 (IntAct/BioGRID) [PMID 27173435]; MAML2 (BioGRID) [PMID 27173435]; MAP3K2 (IntAct/BioGRID) [PMID 27173435]; MAP3K21 (IntAct/BioGRID) [PMID 27173435]; MAP3K3 (IntAct/BioGRID) [PMID 27173435]; MAP7 (IntAct/BioGRID) [PMID 27173435]; MAP7D3 (IntAct/BioGRID) [PMID 27173435]; MAPKAP1 (IntAct/BioGRID) [PMID 27173435]; MARK2 (IntAct/BioGRID) [PMID 27173435].
CBY1 interacts with MAST3 (IntAct/BioGRID) [PMID 27173435]; MCC (BioGRID) [PMID 33961781]; MELK (IntAct/BioGRID) [PMID 27173435]; MICALL1 (IntAct/BioGRID) [PMID 27173435]; MRPS26 (BioGRID) [PMID 33961781]; MTFR1L (IntAct/BioGRID) [PMID 27173435]; NADK (IntAct/BioGRID) [PMID 27173435]; NAV1 (IntAct/BioGRID) [PMID 27173435]; NBPF11 (BioGRID) [PMID 20096688]; NF1 (IntAct/BioGRID) [PMID 27173435]; NKAP (IntAct/BioGRID) [PMID 27173435]; NUMBL (IntAct/BioGRID) [PMID 27173435]; OLFM2 (IntAct/BioGRID) [PMID 28514442]; OSBPL3 (IntAct/BioGRID) [PMID 27173435]; OSBPL6 (IntAct/BioGRID) [PMID 27173435]; PABIR2 (IntAct/BioGRID) [PMID 27173435]; PAGE1 (BioGRID) [PMID 33961781]; PAK4 (IntAct/BioGRID) [PMID 27173435]; PANK2 (IntAct/BioGRID) [PMID 27173435]; PDZD11 (IntAct/BioGRID) [PMID 27173435]; PFKFB2 (IntAct/BioGRID) [PMID 27173435]; PHLDB2 (IntAct/BioGRID) [PMID 27173435]; PI4KB (IntAct/BioGRID) [PMID 27173435]; PIP (BioGRID) [PMID 33961781]; PLEKHA5 (IntAct/BioGRID) [PMID 27173435].
CBY1 interacts with PLEKHA7 (IntAct/BioGRID) [PMID 27173435]; PPM1H (IntAct/BioGRID) [PMID 27173435]; PRPS2 (IntAct/BioGRID) [PMID 27173435]; PTPN13 (IntAct/BioGRID) [PMID 27173435]; PTPN14 (IntAct/BioGRID) [PMID 27173435]; RAB11FIP1 (IntAct/BioGRID) [PMID 27173435]; RAB11FIP2 (IntAct/BioGRID) [PMID 27173435]; RAB3IP (IntAct/BioGRID) [PMID 27173435]; RALBP1 (IntAct/BioGRID) [PMID 28514442, 32296183]; RALGPS2 (IntAct/BioGRID) [PMID 27173435]; RASAL2 (IntAct/BioGRID) [PMID 27173435]; RASSF10 (IntAct/BioGRID) [PMID 32296183]; REEP3 (IntAct/BioGRID) [PMID 27173435]; REEP4 (IntAct/BioGRID) [PMID 27173435]; RHOA (BioGRID) [PMID 33961781]; RPTOR (IntAct/BioGRID) [PMID 27173435]; RTKN (IntAct/BioGRID) [PMID 27173435]; SFN (BioGRID) [PMID 26147002]; SH3BP4 (IntAct/BioGRID) [PMID 27173435]; SH3PXD2A (IntAct/BioGRID) [PMID 27173435]; SH3RF3 (IntAct/BioGRID) [PMID 27173435]; SIPA1L1 (IntAct/BioGRID) [PMID 27173435]; SPIRE1 (IntAct/BioGRID) [PMID 27173435]; SRGAP2 (IntAct/BioGRID) [PMID 27173435]; SRSF12 (IntAct/BioGRID) [PMID 27173435].
CBY1 interacts with STARD13 (IntAct/BioGRID) [PMID 27173435]; SYDE1 (IntAct/BioGRID) [PMID 27173435]; TANC2 (IntAct/BioGRID) [PMID 27173435]; TBC1D1 (IntAct/BioGRID) [PMID 27173435]; TBC1D25 (IntAct/BioGRID) [PMID 27173435]; TESK2 (IntAct/BioGRID) [PMID 27173435]; TIAM1 (IntAct/BioGRID) [PMID 27173435]; TNFAIP8L3 (IntAct/BioGRID) [PMID 32296183]; TNIP2 (BioGRID) [PMID 27609421]; TRIM25 (BioGRID) [PMID 29117863]; TSC2 (IntAct/BioGRID) [PMID 27173435]; TSG101 (IntAct/BioGRID) [PMID 32296183]; TTC23L (IntAct/BioGRID) [PMID 25416956]; USP21 (IntAct/BioGRID) [PMID 27173435]; USP8 (IntAct/BioGRID) [PMID 27173435]; WEE1 (IntAct/BioGRID) [PMID 27173435]; XPC (BioGRID) [PMID 33961781]; YWHAB (IntAct/BioGRID) [PMID 28514442, 33961781]; YWHAE (IntAct/BioGRID) [PMID 18573912, 27173435, 35271311]; YWHAG (IntAct/BioGRID) [PMID 28514442, 33961781]; YWHAH (IntAct/BioGRID) [PMID 28514442, 33961781]; YWHAQ (IntAct/BioGRID) [PMID 28514442, 33961781]; YWHAZ (IntAct/BioGRID) [PMID 18573912, 19940019, 28514442, 33961781]; ZBTB21 (IntAct/BioGRID) [PMID 27173435]; ZCCHC10 (BioGRID) [PMID 33961781].
CBY1 interacts with ZFP36L2 (IntAct/BioGRID) [PMID 27173435]; ZNF638 (IntAct/BioGRID) [PMID 27173435]; ZNF777 (BioGRID) [PMID 33961781].